# HDR through Homologous Recombination (HRR)

Organism: Homo sapiens
Source: Harmonizome dataset Reactome Pathways 2024
Set type: pathway
Association: protein-pathway associations from curated pathways
Measurement: association by literature curation

Genes (69):
ATM, ATR, ATRIP, BARD1, BLM, BRCA1, BRCA2, BRIP1, CHEK1, DNA2, EME1, EME2, EXO1, FIGNL1, FIRRM, GEN1, HUS1, KAT5, MRE11, MUS81, NBN, PALB2, PCNA, POLD1, POLD2,
POLD3, POLD4, POLE, POLE2, POLE3, POLE4, POLH, POLK, RAD1, RAD17, RAD50, RAD51, RAD51AP1, RAD51B, RAD51C, RAD51D, RAD9A, RAD9B, RBBP8, RFC1, RFC2, RFC3, RFC4, RFC5, RHNO1,
RMI1, RMI2, RPA1, RPA2, RPA3, RPS27A, RTEL1, SEM1, SLX1A, SLX4, SPIDR, TOP3A, TOPBP1, UBA52, UBB, UBC, WRN, XRCC2, XRCC3

Link: https://reactome.org/PathwayBrowser/#/R-HSA-5685942
